GO term: positive regulation of store-operated calcium entry
Species: Mus musculus
Database: Gene Ontology annotations
Description: Any process that activates or increases the frequency, rate or extent of store-operated calcium entry.
Identifier: GO:0106129
Parent terms: is a positive regulation of calcium ion transport; is a regulation of store-operated calcium entry
Regulates: positively regulates store-operated calcium entry
Aspect: biological process
Evidence codes: ISO sequence orthology

Genes annotated directly (1):
- Trpc4 (transient receptor potential cation channel, subfamily C, member 4): involved in, ISO
